Organism: Macaca mulatta
Source: Gene Ontology annotations
Aspect: biological process
Evidence codes: IBA biological aspect of ancestor; IEA electronic annotation

Genes annotated directly (4):
- MARK2 (microtubule affinity regulating kinase 2): involved in, IEA
- PRKCI (protein kinase C iota): involved in, IEA
- PARD3 (par-3 family cell polarity regulator): involved in, IBA; IEA
- PARD6A (par-6 family cell polarity regulator alpha): involved in, IEA

Genes annotated directly: involved in, IBA (11):
- A0A1D5QGH4
- CRB1 (crumbs cell polarity complex component 1)
- CRB2 (crumbs cell polarity complex component 2)
- DLG1 (discs large MAGUK scaffold protein 1)
- DLG2 (discs large MAGUK scaffold protein 2)
- DLG3 (discs large MAGUK scaffold protein 3)
- JAG2 (jagged canonical Notch ligand 2)
- LRRC7 (leucine rich repeat containing 7)
- MTCL1 (microtubule crosslinking factor 1)
- PALS1 (protein associated with LIN7 1, MAGUK p55 family member)
- PARD3B (par-3 family cell polarity regulator beta)

Further genes annotated to more specific terms (10):
- SYNE4 (spectrin repeat containing nuclear envelope family member 4)
- CDC42 (cell division cycle 42)
- MYO9A (myosin IXA)
- WDR1 (WD repeat domain 1)
- SH3BP1 (SH3 domain binding protein 1)
- RHOA (ras homolog family member A)
- MSN (moesin)
- NHERF1 (NHERF family PDZ scaffold protein 1)
- CAMSAP3 (calmodulin regulated spectrin associated protein family member 3)
- OPHN1 (oligophrenin 1)

GO term: establishment or maintenance of epithelial cell apical/basal polarity
Any cellular process that results in the specification, formation or maintenance of the apicobasal polarity of an epithelial cell.
Identifier: GO:0045197
Parent terms: is a establishment or maintenance of apical/basal cell polarity
Child terms with annotated genes: establishment of epithelial cell apical/basal polarity (9); maintenance of epithelial cell apical/basal polarity (3)
